# YPEL4

Organism: Homo sapiens
Source: miEAA, NPInter precursor

microRNAs (5):
hsa-mir-191, hsa-mir-24-1, hsa-mir-320a, hsa-mir-99a, hsa-mir-99b
